Signature: Uterine_Yasuo09_58genes
Species: Homo sapiens
Database: GeneSigDB
Description: Table 1: Genes up-regulated or down-regulated in human uterine microvascular endothelial cells following 10L9 mol/L E2 and/or 10L8 mol/L P treatment for 4 h or 24 h. The genes showing a significant >2-fold change in all three independent experiments using cDNA microarray analysis are listed. 
Tissue: Uterine
Study organism: Human
Platform: Custom cDNA Array
Source paper: PMID 18692832, Table11

Genes (47):
- ADAM17 (ADAM metallopeptidase domain 17)
- AQP2 (aquaporin 2)
- CCL21 (C-C motif chemokine ligand 21)
- CCN5 (cellular communication network factor 5)
- CD44 (CD44 molecule (IN blood group))
- CEACAM1 (CEA cell adhesion molecule 1)
- COL1A2 (collagen type I alpha 2 chain)
- CXCL1 (C-X-C motif chemokine ligand 1)
- CXCL12 (C-X-C motif chemokine ligand 12)
- CXCL9 (C-X-C motif chemokine ligand 9)
- CYB5R4 (cytochrome b5 reductase 4)
- DES (desmin)
- DXO (decapping exoribonuclease)
- EGFR (epidermal growth factor receptor)
- FGA (fibrinogen alpha chain)
- FGF13 (fibroblast growth factor 13)
- FGF2 (fibroblast growth factor 2)
- FOLR1 (folate receptor alpha)
- FOS (Fos proto-oncogene, AP-1 transcription factor subunit)
- GJA4 (gap junction protein alpha 4)
- ICAM1 (intercellular adhesion molecule 1)
- IFNGR1 (interferon gamma receptor 1)
- IL15 (interleukin 15)
- IL15RA (interleukin 15 receptor subunit alpha)
- IL33R (interleukin 33 receptor)
- LEFTY1 (left-right determination factor 1)
- MAP3K4 (mitogen-activated protein kinase kinase kinase 4)
- MMP14 (matrix metallopeptidase 14)
- MMP26 (matrix metallopeptidase 26)
- NCR2 (natural cytotoxicity triggering receptor 2)
- NOVA1 (NOVA alternative splicing regulator 1)
- NPPA (natriuretic peptide A)
- PDGFRB (platelet derived growth factor receptor beta)
- PTGES (prostaglandin E synthase)
- PTGS2 (prostaglandin-endoperoxide synthase 2)
- SLC3A1 (solute carrier family 3 member 1)
- SLC6A11 (solute carrier family 6 member 11)
- SOD2 (superoxide dismutase 2)
- SPN (sialophorin)
- TCEA2 (transcription elongation factor A2)
- TNC (tenascin C)
- TNFRSF4 (TNF receptor superfamily member 4)
- TWIST1 (twist family bHLH transcription factor 1)
- VCAM1 (vascular cell adhesion molecule 1)
- VCAN (versican)
- VWF (von Willebrand factor)
- WAS (WASP actin nucleation promoting factor)
